Organism: Mus musculus
Source: Enrichr library MGI Mammalian Phenotype Level 4 2024
Set type: genes associated with a phenotype
Resource: http://www.informatics.jax.org/

Genes (87):
- Acacb (acetyl-Coenzyme A carboxylase beta)
- Acot13 (acyl-CoA thioesterase 13)
- Adrb2 (adrenergic receptor, beta 2)
- Agpat2 (1-acylglycerol-3-phosphate O-acyltransferase 2)
- Agrp (agouti related neuropeptide)
- Akr1b10 (aldo-keto reductase family 1, member B10)
- Akt1 (Akt serine/threonine kinase 1)
- Angptl2 (angiopoietin-like 2)
- Ap4e1 (adaptor-related protein complex AP-4, epsilon 1)
- Bach2 (BTB and CNC homology, basic leucine zipper transcription factor 2)
- Bbs5 (Bardet-Biedl syndrome 5)
- Bscl2 (BSCL2 lipid droplet biogenesis associated, seipin)
- Bsx (brain specific homeobox)
- C1qtnf2 (C1q and tumor necrosis factor related protein 2)
- Ca14 (carbonic anhydrase 14)
- Cbl (Cbl proto-oncogene)
- Cdkl5 (cyclin dependent kinase like 5)
- Ceacam1 (CEA cell adhesion molecule 1)
- Ces1g (carboxylesterase 1G)
- Cldn12 (claudin 12)
- Cnot6l (CCR4-NOT transcription complex, subunit 6-like)
- Cyp4x1 (cytochrome P450, family 4, subfamily x, polypeptide 1)
- Dcaf11 (DDB1 and CUL4 associated factor 11)
- Dhx9 (DExH-box helicase 9)
- Ffar4 (free fatty acid receptor 4)
- Fgl1 (fibrinogen-like protein 1)
- Flnc (filamin C, gamma)
- Foxo1 (forkhead box O1)
- Foxo6 (forkhead box O6)
- Fto (FTO alpha-ketoglutarate dependent dioxygenase)
- G0s2 (G0/G1 switch gene 2)
- Gad2 (glutamic acid decarboxylase 2)
- Gatm (glycine amidinotransferase (L-arginine:glycine amidinotransferase))
- Ghrl (ghrelin)
- Ghsr (growth hormone secretagogue receptor)
- Gnao1 (guanine nucleotide binding protein, alpha O)
- Gpr12 (G-protein coupled receptor 12)
- Hadh (hydroxyacyl-Coenzyme A dehydrogenase)
- Helz2 (helicase with zinc finger 2, transcriptional coactivator)
- Hoxa2 (homeobox A2)
- Immt (inner membrane protein, mitochondrial)
- INS
- Itgb6 (integrin beta 6)
- Kctd1 (potassium channel tetramerisation domain containing 1)
- Klhl29 (kelch-like 29)
- Lepr (leptin receptor)
- LINC01157
- Lratd2 (LRAT domain containing 2)
- Mamld1 (mastermind-like domain containing 1)
- Mapk8ip1 (mitogen-activated protein kinase 8 interacting protein 1)
- Mc3r (melanocortin 3 receptor)
- Mchr1 (melanin-concentrating hormone receptor 1)
- Mlxip (MLX interacting protein)
- Mmp20 (matrix metallopeptidase 20 (enamelysin))
- Ndufa1 (NADH:ubiquinone oxidoreductase subunit A1)
- Neurod2 (neurogenic differentiation 2)
- Nfkb1 (nuclear factor of kappa light polypeptide gene enhancer in B cells 1, p105)
- Npffr2 (neuropeptide FF receptor 2)
- Npy6r (neuropeptide Y receptor Y6)
- pc (phocomelic)
- Pde10a (phosphodiesterase 10A)
- Pdyn (prodynorphin)
- Phf19 (PHD finger protein 19)
- Phgdh (3-phosphoglycerate dehydrogenase)
- Pnpla7 (patatin-like phospholipase domain containing 7)
- Ppargc1a (peroxisome proliferative activated receptor, gamma, coactivator 1 alpha)
- Prdm14 (PR domain containing 14)
- Prkd2 (protein kinase D2)
- Prmt3 (protein arginine N-methyltransferase 3)
- Sez6l (seizure related 6 homolog like)
- Sik2 (salt inducible kinase 2)
- Sirt1 (sirtuin 1)
- Slc24a3 (solute carrier family 24 (sodium/potassium/calcium exchanger), member 3)
- Slc2a6 (solute carrier family 2 (facilitated glucose transporter), member 6)
- Sox14 (SRY (sex determining region Y)-box 14)
- Spop (speckle-type BTB/POZ protein)
- Strbp (spermatid perinuclear RNA binding protein)
- Tanc2 (tetratricopeptide repeat, ankyrin repeat and coiled-coil containing 2)
- Tbc1d1 (TBC1 domain family, member 1)
- Tent5a (terminal nucleotidyltransferase 5A)
- Tlr4 (toll-like receptor 4)
- Trim37 (tripartite motif-containing 37)
- Ube3a (ubiquitin protein ligase E3A)
- Ube3c (ubiquitin protein ligase E3C)
- Ucp1 (uncoupling protein 1 (mitochondrial, proton carrier))
- Wsb2 (WD repeat and SOCS box-containing 2)
- Zscan21 (zinc finger and SCAN domain containing 21)

Gene list: Decreased Respiratory Quotient MP:0010379
